Disease: Adult-Onset Vitelliform Macular Dystrophy
Species: Homo sapiens
Database: DisGeNET, all sources
UMLS: C1842914
Class: Disease or Syndrome

Score 0.3 or more (4):
- PRPH2 (peripherin 2)
- BEST1 (bestrophin 1)
- IMPG1 (interphotoreceptor matrix proteoglycan 1)
- IMPG2 (interphotoreceptor matrix proteoglycan 2)

Score below 0.1, mostly text-mined (4):
TST, PRPH, GUCY2D, TIMP3
